Mesenchymal cell, Colon, Colon Cancer
Homo sapiens, CellMarker 2.0

Cell Ontology: CL:0008019
Papers: Integrative multi-omics analysis of a colon cancer cell line with heterogeneous Wnt activity revealed RUNX2 as an epigenetic regulator of EMT. Oncogene 2020 (PMID 32535615) | Phenotypic plasticity underlies local invasion and distant metastasis in colon cancer. eLife 2021 (PMID 34036938)
Tissue: Colon
Condition: Colon Cancer

Marker genes (7):
- COL1A1 (collagen type I alpha 1 chain): experiment (PMID 34036938)
- VIM (vimentin): experiment (PMID 32535615, 34036938)
- CDH2 (cadherin 2): experiment (PMID 32535615)
- MMP7 (matrix metallopeptidase 7): experiment (PMID 34036938)
- SPARC (secreted protein acidic and cysteine rich): experiment (PMID 34036938)
- ECM1 (extracellular matrix protein 1): experiment (PMID 34036938)
- RUNX2 (RUNX family transcription factor 2): experiment (PMID 32535615)
